TG(14:0/18:4(6Z,9Z,12Z,15Z)/18:1(11Z))
Homo sapiens, Harmonizome dataset HMDB Metabolites of Enzymes

Link: http://www.hmdb.ca/metabolites/HMDB42790
Set type: metabolite
Association: protein-metabolite associations by manual literature curation
Measurement: association by literature curation

Genes (34):
LIPE LIPF MOGAT2 CEL APOA5 MOGAT3 CETP APOA4 CPT1A PNLIPRP1 CPT2 PNPLA4 DGAT1 APOA1 MOGAT1 LPL DGAT2 P4HB APOC3 LIPA MTTP CES1 MGLL SLC27A1 LIPG
PNLIPRP2 CPT1B APOE PNLIP PNPLA3 APOB LIPC CD36 PLB1
